CIMAP1B (Homo sapiens): relations recorded in curated interaction databases

CIMAP1B interacts with ACTN2 (IntAct/BioGRID) [PMID 32296183]; ACTN3 (IntAct/BioGRID) [PMID 32296183]; FHL3 (IntAct/BioGRID) [PMID 32296183]; HSF2BP (IntAct/BioGRID) [PMID 32296183]; KRTAP3-3 (IntAct/BioGRID) [PMID 32296183]; MDFI (IntAct/BioGRID) [PMID 32296183]; MKRN3 (IntAct/BioGRID) [PMID 32296183]; NFKBIA (BioGRID) [PMID 32391793]; SPTA1 (IntAct/BioGRID) [PMID 32296183].